GO term: DNA double-strand break processing
Species: Arabidopsis thaliana
Database: Gene Ontology annotations
Description: The 5' to 3' exonucleolytic resection of the DNA at the site of the break to form a 3' single-strand DNA overhang.
Identifier: GO:0000729
Parent terms: is a DNA metabolic process; part of double-strand break repair
Child terms with annotated genes: meiotic DNA double-strand break processing (6); DNA double-strand break processing involved in repair via single-strand annealing (1)
Aspect: biological process
Evidence codes: IBA biological aspect of ancestor

Genes annotated directly (1):
- ETL1 (SNF2 domain-containing protein / helicase domain-containing protein): involved in, IBA

Further genes annotated to more specific terms (7):
- GR1
- ATSPO11-1 (Spo11/DNA topoisomerase VI, subunit A protein)
- AT3G60310 (acyl-CoA synthetase family protein)
- AT4G29560 (fanconi anemia group E protein FANCE protein)
- SPO11-2 (sporulation 11-2)
- AT5G65740 (zinc ion binding protein)
- RHL2 (Spo11/DNA topoisomerase VI, subunit A protein)
